# Atg8 activating enzyme activity

Organism: Canis lupus familiaris
Source: Gene Ontology annotations
Aspect: molecular function
Evidence codes: IEA electronic annotation

Catalysis of the activation of the small ubiquitin-related modifier APG8, through the formation of an ATP-dependent high-energy thiolester bond.

Genes annotated directly (1):
- ATG7 (autophagy related 7): enables, IEA

Identifier: GO:0019779
Synonyms: APG7
Parent terms: is a ubiquitin-like modifier activating enzyme activity
